etrasimod
Homo sapiens, Probes & Drugs

Targets (5):
- ADORA3 (adenosine A3 receptor): biochemical pActivity 5.48
- S1PR1 (sphingosine-1-phosphate receptor 1): biochemical pActivity 9.47
- S1PR3 (sphingosine-1-phosphate receptor 3): modulator
- S1PR4 (sphingosine-1-phosphate receptor 4): agonist, modulator; biochemical pActivity 6.83
- S1PR5 (sphingosine-1-phosphate receptor 5): agonist, modulator; biochemical pActivity 7.61; drug target
